# 4-amino-5-hydroxymethyl-2-methylpyrimidine diphosphatase activity

Organism: Escherichia coli K-12
Source: Gene Ontology annotations
Aspect: molecular function
Evidence codes: EXP inferred from experiment; IEA electronic annotation

Catalysis of the reaction: 4-amino-5-hydroxymethyl-2-methylpyrimidine pyrophosphate + H2O = hydroxymethylpyrimidine phosphate + phosphate + H+.

Genes annotated directly (2):
- cof (HMP-PP phosphatase): enables, EXP PMID:15292217; IEA
- nudJ (phosphatase NudJ): enables, EXP PMID:15292217; IEA

Identifier: GO:0002145
Synonyms: HMP-PP diphosphatase; HMP-PP pyrophosphatase
Parent terms: is a pyrophosphatase activity
